# head and neck squamous cell carcinoma

Organism: Homo sapiens
Source: Rat Genome Database disease ontology annotations
Evidence codes: EXP inferred from experiment; HEP high-throughput expression pattern; IAGP association of genotype and phenotype; IDA direct assay; IEP expression pattern; IMP mutant phenotype; ISO sequence orthology

A head and neck carcinoma that has material basis in squamous cells that line the moist, mucosal surfaces inside the head and neck.

Genes annotated directly (118):
- PIK3CA (phosphatidylinositol-4,5-bisphosphate 3-kinase catalytic subunit alpha): EXP from CTD PMID:23873848; IAGP from ClinVar; IAGP from ClinVar PMID:15016963; 2 more
- MYLK (myosin light chain kinase): IAGP from ClinVar; IAGP from ClinVar PMID:28492532
- HRAS (HRas proto-oncogene, GTPase): IAGP from ClinVar PMID:12835555; IAGP from ClinVar PMID:16329078
- CDK6 (cyclin dependent kinase 6): EXP from CTD PMID:29464035
- VPS45 (vacuolar protein sorting 45 homolog): IAGP from ClinVar PMID:25741868
- ERBB4 (erb-b2 receptor tyrosine kinase 4): IAGP from ClinVar | severity, IEP PMID:20604875
- CCND1 (cyclin D1): EXP from CTD PMID:26909611 | disease progression, IAGP PMID:9796972
- GRHL3 (grainyhead like transcription factor 3): IAGP from ClinVar; IAGP from ClinVar PMID:25741868
- SDHA (succinate dehydrogenase complex flavoprotein subunit A): IAGP from ClinVar PMID:25741868
- SPEG (striated muscle enriched protein kinase): IAGP from ClinVar PMID:25741868
- PRDM5 (PR/SET domain 5): IAGP from ClinVar PMID:25741868
- MGMT (O-6-methylguanine-DNA methyltransferase): EXP from CTD PMID:24991542
- ITGB4 (integrin subunit beta 4): IAGP from ClinVar PMID:25741868
- ANKRD17 (ankyrin repeat domain 17): IAGP from ClinVar PMID:28580594
- LOC126806658: IAGP from ClinVar PMID:25157968
- NAIP (NLR family apoptosis inhibitory protein): ameliorates, HEP PMID:31964418
- RASGRP3 (RAS guanyl releasing protein 3): IAGP from ClinVar PMID:26614431
- CTNNB1 (catenin beta 1): EXP from CTD PMID:34019859
- TP53 (tumor protein p53): EXP from CTD PMID:25086664; IAGP from ClinVar; IAGP from ClinVar PMID:10229196; 19 more
- SERPINE1 (serpin family E member 1): severity, IEP PMID:15878520
- CCNA1 (cyclin A1): EXP from CTD PMID:23358896
- KISS1 (KiSS-1 metastasis suppressor): EXP from CTD PMID:21383688
- B2M (beta-2-microglobulin): IAGP from ClinVar; IAGP from ClinVar PMID:26619011
- OGG1 (8-oxoguanine DNA glycosylase): IEP PMID:22081374 | susceptibility, IAGP PMID:21727658
- AKT1 (AKT serine/threonine kinase 1): EXP from CTD PMID:23873848; IAGP from ClinVar
- CNTN4 (contactin 4): IAGP from ClinVar PMID:28595731
- BIRC2 (baculoviral IAP repeat containing 2): exacerbates, HEP PMID:31964418
- ABCB1 (ATP binding cassette subfamily B member 1): EXP from CTD PMID:25275603
- EGFR (epidermal growth factor receptor): IAGP from ClinVar; IAGP from ClinVar PMID:15118073; IAGP from ClinVar PMID:26619011
- CCNE2 (cyclin E2): EXP from CTD PMID:29464035
- DNMT3B (DNA methyltransferase 3 beta): susceptibility, IAGP PMID:18455294
- CCDC3 (coiled-coil domain containing 3): IAGP from ClinVar PMID:26614431
- GRN (granulin precursor): IAGP from ClinVar PMID:16862116
- WEE1 (WEE1 G2 checkpoint kinase): EXP from CTD PMID:25125259
- SLC6A8 (solute carrier family 6 member 8): IAGP from ClinVar PMID:28492532
- CDKN2A (cyclin dependent kinase inhibitor 2A): EXP from CTD PMID:24991542; IAGP from ClinVar PMID:11477665; IAGP from ClinVar PMID:11687599; 1 more | disease progression, IAGP PMID:21381012
- CCNB1 (cyclin B1): EXP from CTD PMID:29464035
- TNFRSF10A (TNF receptor superfamily member 10a): IAGP PMID:16217763
- ING1 (inhibitor of growth family member 1): EXP from CTD; IAGP from ClinVar; IAGP from OMIM
- MAPKAPK5 (MAPK activated protein kinase 5): IAGP from ClinVar; IAGP from ClinVar PMID:25741868
- KANSL1 (KAT8 regulatory NSL complex subunit 1): IAGP from ClinVar; IAGP from ClinVar PMID:20301783
- CTTN (cortactin): severity, IAGP PMID:18991334
- POLE (DNA polymerase epsilon, catalytic subunit): IAGP from ClinVar; IAGP from ClinVar PMID:17576681
- TMPRSS11E (transmembrane serine protease 11E): IAGP from ClinVar PMID:25741868
- WNT10A (Wnt family member 10A): IAGP from ClinVar PMID:25741868
- CDC73 (cell division cycle 73): exacerbates, IEP PMID:26124004
- ADAMTS17 (ADAM metallopeptidase with thrombospondin type 1 motif 17): IAGP from ClinVar PMID:25741868
- CDK4 (cyclin dependent kinase 4): EXP from CTD PMID:29464035
- MMP2 (matrix metallopeptidase 2): IAGP from ClinVar PMID:28595731
- IRS1 (insulin receptor substrate 1): EXP from CTD PMID:30594912
- SNTB1 (syntrophin beta 1): IAGP from ClinVar PMID:28595731
- ARPC1B (actin related protein 2/3 complex subunit 1B): IAGP from ClinVar PMID:17576681
- KMT2A (lysine methyltransferase 2A): IAGP from ClinVar; IAGP from ClinVar PMID:18414213
- JUNB (JunB proto-oncogene, AP-1 transcription factor subunit): ameliorates, IMP PMID:26754630
- PTBP1 (polypyrimidine tract binding protein 1): IAGP from ClinVar PMID:25741868
- CCNA2 (cyclin A2): EXP from CTD PMID:29464035
- MUTYH (mutY DNA glycosylase): IAGP from ClinVar PMID:25741868
- CDK2 (cyclin dependent kinase 2): EXP from CTD PMID:29464035; IAGP from ClinVar
- ACOD1 (aconitate decarboxylase 1): IEP PMID:37793345
- PTGS2 (prostaglandin-endoperoxide synthase 2): EXP from CTD PMID:12969226
- CLDN1 (claudin 1): EXP from CTD PMID:33665778
- BIRC3 (baculoviral IAP repeat containing 3): ameliorates, HEP PMID:31964418
- STAT3 (signal transducer and activator of transcription 3): EXP from CTD PMID:27064016; IAGP from ClinVar PMID:28492532 | treatment, IMP PMID:24395569
- KATNIP (katanin interacting protein): IAGP from ClinVar; IAGP from ClinVar PMID:25741868
- ELAC2 (elaC ribonuclease Z 2): IAGP from ClinVar; IAGP from ClinVar PMID:28492532
- IGF1 (insulin like growth factor 1): EXP from CTD PMID:30594912
- CHD4 (chromodomain helicase DNA binding protein 4): HEP PMID:28486105
- DICER1 (dicer 1, ribonuclease III): IAGP from ClinVar PMID:16199547
- CYP2C19 (cytochrome P450 family 2 subfamily C member 19): treatment, IAGP PMID:19954746
- TBC1D24 (TBC1 domain family member 24): IAGP from ClinVar PMID:28492532
- HOXD10 (homeobox D10): EXP from CTD PMID:22227861; IAGP from ClinVar
- TNFRSF9 (TNF receptor superfamily member 9): IAGP from ClinVar PMID:16199547
- RB1 (RB transcriptional corepressor 1): IAGP from ClinVar; IAGP from ClinVar PMID:28492532; IAGP from ClinVar PMID:35101336
- ATP7B (ATPase copper transporting beta): EXP from CTD PMID:12509969
- CCNE1 (cyclin E1): EXP from CTD PMID:29464035
- PTPN13 (protein tyrosine phosphatase non-receptor type 13): susceptibility, IAGP PMID:19672627; IAGP PMID:19892796
- TGFBR2 (transforming growth factor beta receptor 2): IAGP from ClinVar PMID:16199547
- IL1RAP (interleukin 1 receptor accessory protein): EXP from CTD PMID:27738319
- ERBB2 (erb-b2 receptor tyrosine kinase 2): disease progression, IEP PMID:20604875
- SMAD4 (SMAD family member 4): IAGP from ClinVar; ISO PMID:19841536
- MIR222 (microRNA 222): EXP from CTD PMID:19487542
- MCCC2 (methylcrotonyl-CoA carboxylase subunit 2): IAGP from ClinVar PMID:28492532
- NRDC (nardilysin convertase): IAGP from ClinVar; IAGP from ClinVar PMID:25741868
- NAMPT (nicotinamide phosphoribosyltransferase): EXP from CTD PMID:28501332; IAGP from ClinVar
- HOXA5 (homeobox A5): EXP from CTD PMID:22227861
- TNFRSF10B (TNF receptor superfamily member 10b): EXP from CTD; IAGP from ClinVar; IAGP from OMIM; 1 more
- COL11A1 (collagen type XI alpha 1 chain): IAGP from ClinVar PMID:28492532
- ABCC2 (ATP binding cassette subfamily C member 2): EXP from CTD PMID:25275603
- IFNL3 (interferon lambda 3): EXP from CTD PMID:21304406
- WRAP53 (WD repeat containing antisense to TP53): treatment, IEP PMID:25456005; IMP PMID:25070141
- DCDC1 (doublecortin domain containing 1): IAGP from ClinVar PMID:25741868
- CYP2C9 (cytochrome P450 family 2 subfamily C member 9): treatment, IAGP PMID:19954746
- SPINK5 (serine peptidase inhibitor Kazal type 5): IEP PMID:26413216
- DDR2 (discoidin domain receptor tyrosine kinase 2): severity, IEP PMID:24556606
- IL1A (interleukin 1 alpha): EXP from CTD PMID:27738319
- IL2 (interleukin 2): IDA PMID:2787951; IDA PMID:3263896
- FHIT (fragile histidine triad diadenosine triphosphatase): IAGP from ClinVar; IAGP from ClinVar PMID:28580594
- PTEN (phosphatase and tensin homolog): EXP from CTD PMID:11801303
- ABCG2 (ATP binding cassette subfamily G member 2 (JR blood group)): EXP from CTD PMID:25275603
- NSDHL (NAD(P) dependent 3-beta-hydroxysteroid dehydrogenase NSDHL): EXP from CTD PMID:23125191
- MIR494 (microRNA 494): exacerbates, IMP PMID:26090866
- VAMP7 (vesicle associated membrane protein 7): EXP from CTD PMID:23358896
- ABCC1 (ATP binding cassette subfamily C member 1 (ABCC1 blood group)): EXP from CTD PMID:25275603
- FGFR4 (fibroblast growth factor receptor 4): severity, IAGP PMID:17084840
- EP300 (EP300 lysine acetyltransferase): IAGP from ClinVar; IAGP from ClinVar PMID:25741868
- SAMD4A (sterile alpha motif domain containing 4A): IAGP from ClinVar PMID:28580594
- SOD2 (superoxide dismutase 2): EXP from CTD PMID:20618948
- YAP1 (Yes1 associated transcriptional regulator): EXP from CTD PMID:20729916
- LNX1 (ligand of numb-protein X 1): IAGP from ClinVar PMID:26614431
- DCLRE1C (DNA cross-link repair 1C): IAGP from ClinVar PMID:28492532
- FANCB (FA complementation group B): IDA PMID:20332657
- MIR155 (microRNA 155): IEP PMID:30617160
- FANCD2 (FA complementation group D2): ISO PMID:20935219
- XPC (XPC complex subunit, DNA damage recognition and repair factor): susceptibility, IAGP PMID:17684138; IAGP PMID:26001739
- CASP8 (caspase 8): EXP from CTD PMID:23358896; IAGP from ClinVar
- CYP2D6 (cytochrome P450 family 2 subfamily D member 6 (gene/pseudogene)): treatment, IAGP PMID:19954746
- HOXD11 (homeobox D11): EXP from CTD PMID:22227861
- NDRG1 (N-myc downstream regulated 1): EXP from CTD PMID:22972152

Genes annotated directly: IAGP from ClinVar (1835):
HNMT, UBA3, PPP5C, JAG2, CDCA5, CEP170, CEP85, IGF2R, RSPO2, AP3D1, SESTD1, NCOA3, APOL2, SHPRH, TRAF3, COQ8B, CLPTM1, CLCN1, PANK3, INIP, TGFBI, COLGALT1, RCCD1, ISG20L2, PLCB1,
RYR1, KYNU, BRAF, ROCK1, WDR72, UNC45A, CDK8, TRMT10B, NSD3, RAB3IP, ATP5MK, MYH3, XPO4, RTCA, PLXNB2, SFMBT2, ING5, ZNF680, YPEL3, EEIG2, TTC17, KLC3, STAG3, MACF1, DBT,
EEF1A1, FGGY, EPRS1, SERINC1, RPAP3, CNTRL, SMTN, DYNC1I1, ESPL1, RAB9A, PTPN12, TRIM14, NCOR2, PAPLN, XRCC6, MYO9B, RYR2, OR13A1, MAP2K5, MIR31HG, CERS6, ZBTB44, ABTB2, CNOT1, TASOR,
RASSF2, MAST1, HERPUD2, CD9, ERBIN, MCM4, ATP6V1A, HSF4, EBNA1BP2, ITGAV, DNMT3A, SSRP1, STARD7, MVP, RXFP1, CCDC47, USP39, MAPDA, BRMS1, LRP12, SIPA1L2, ATP2B1, PLTP, RACGAP1, ENTPD2,
ZNF184, PPP1R16B, TTC7A, WWP1, UTY, NAE1, DAP3, VCP, PICALM, PDK4, RPLP0, BLTP3B, CYP4X1, ANXA4, GBP6, RNF122, CFAP251, MAF, PTPRZ1, IGSF10, BIRC6, SFXN1, TRAK1, GOLGA5, SV2A,
MCTP2, GPNMB, SPATA18, HIRA, DDX5, ITSN1, RPS6KA3, ST6GALNAC3, MT1F, FAT1, CCL2, BLTP3A, GATA6, H3C4, NOL6, PPP4R1, CRISPLD1, ATP6V1C2, KIFC3, SLC5A6, UBFD1, ATG101, ASH2L, MPZL3, EHD3,
POLR2F, CDC6, GPAA1, WASL, BCR, RRM1, MTMR9, ANTXR2, CCNI, STT3A, PHF12, RAG1, TRPV4, VPS13A, SYTL3, FLVCR1, TGM1, DENND1A, ATCAY, XRCC5, SLC33A1, PHLDB2, CABIN1, ZC3HAV1L, CAMTA1,
TRMT1, IQSEC2, SIDT2, DNAJC1, ARHGAP25, PLAA, TLN1, DRC2, DALRD3, RBBP6, ASXL1, INF2, PIGA, FOXA1, ACAP3, BTN1A1, RALGAPB, SHANK2, AGAP2, LAMA5, TIAM1, MRPS15, ACTR3B, KLHL42, CD74,
SETD1A, ARID1B, CIAO3, NUP58, SLC44A2, DNAH5, LMBRD1, TUBD1, THAP3, AKAP12, LSMEM1, TXNDC9, HECTD3, KLHL22, KIF20B, GPR155, BABAM2, GALNT11, MTFMT, KDSR, PPIG, SGK1, NOTCH1, IKZF2, TGS1,
R3HCC1L, KIAA1328, FMNL1, ERO1A, HECTD1, NUP155, CIC, SLC34A3, MDN1, CAMK2B, PLCG1, SERPINF1, DPYD, CCT3, SPCS1, GPC3, PLEC, SEL1L3, SMAD1, GTF3C6, MED6, ALCAM, LAMB1, CCDC90B, PRKCE,
CDAN1, PAPPA2, EXOSC5, IL36RN, TICRR, DMBT1, MKNK2, UAP1, PLXNA4, URI1, TIMM8A, TENM2, DVL1, ATP6V1C1, SATB1, USP48, PDGFRA, CORO1C, EIF6, SLC38A2, SUGP2, TYRO3, DNAH17, CDCA2, NCAPD2,
ARHGAP39, HLA-DOA, ZMIZ1, DMXL2, MED25, HSPH1, MAPK14, AHCYL1, RPF1, SLC60A2, RTN4, STK38, PSMD4, NGDN, NLRC5, SUPT20H, LBR, RBL1, GTPBP4, CDH1, NUDT13, PAXX, SLC38A9, VPS8, DHX16,
ANKRD53, SCNN1B, CCNG2, BMP7, GORAB, EPX, IRF6, CLK2, MARCO, LAMTOR5, BORA, MARK2, MYH11, OSBPL7, HAUS6, HYAL2, RAB34, POC1A, GPR108, DYNLT1, ABCA13, HMCN1, MMS19, STAT4, CFAP47,
METTL22, DDX46, H2BC12, ACTR1B, IFT54, LENG8, OPA1, MAP2K6, RNFT1, NME6, HMGCS1, AXIN1, ARRDC4, LRRC40, ARL4D, PBRM1, VAV1, NUP85, ATP9A, ATP6V1E1, EIF2D, NSRP1, TOLLIP, DDX18, ERCC6L2,
UGGT2, SORT1, RPL22L1, TPP2, TMEM63B, USP19, INSIG1, MAPK13, MBTPS2, JMJD8, RNH1, RPS19, TAF6, FSTL5, GSPT1, PSMA1, MAPK1, TSPAN17, HEATR5B, NDUFA13, ALG5, AGO4, IFT38, GPAM, PCOTH,
RAB6A, ACAP2, ATP6V0B, UTRN, RALBP1, GBF1, PARP14, NCOR1, PROCA1, ARHGAP15, IGSF5, MEF2A, PPIA, PHF21A, ATP13A3, CHDH, UBE2Q2, DDX52, SLC16A14, NIPAL3, BRD4, KDM5A, ATP13A4, G2E3, DGKA,
UTP20, RHBDD2, EIF4G1, CCHCR1, IMPACT, IL17RC, SEL1L, ELP6, TBC1D13, CARMIL1, COASY, PHEX, MINDY3, CTU2, SPAG5, DUSP5, CAPN9, SLC7A1, RASGRP2, CNTNAP5, ABHD16A, DUS3L, UBXN2A, CHD3, PCBP2,
RNF121, MAK16, ZC3H15, PSPC1, PLAT, ATRX, SGF29, ARID2, UPF1, AUTS2, ARHGEF19, PTPRT, LAMC2, CEP70, PRAG1, BPI, NRXN1, EPS15, APOBEC3H, WASHC3, GSDME, SERPINB4, PRKAA1, BRCA1, MFAP5,
NOTCH3, DONSON, PEPD, HECW1, CCDC110, ATAD3B, NAGPA, SUPT6H, THOC6, ALPK3, SACM1L, NUCKS1, EIF3B, PADI2, SLCO1B1, SAR1A, MIS18BP1, RILPL1, TPMT, GNPNAT1, LANCL2, SART3, PRPF4, MVB12A, MUC16,
IQGAP1, UBA6, CHD1, MXRA8, TARS1, ATP2A2, KIF5C, DCTN6, TELO2, RPL4, KMT2C, ATP10A, TGM4, CELF1, ACO2, ARFGAP3, EVC2, SACS, XRCC4, SIX4, TRAPPC14, DGKI, CYP26B1, ZC3H18, WFDC10B,
ACVR1B, OGFOD3, MARCHF6, GOLGA4, SREK1, DES, CES2, PNLIP, SLFN13, RPS6KB2, CCDC7, SLC30A9, GLG1, SORL1, RAD51B, VPS37C, MBNL2, MET, ZNF260, PPA2, OSBPL5, SBF1, COPS4, CAPN11, PATJ,
AMD1, SPDL1, VPS52, HTRA3, ABAT, ABCA8, LHFPL3, GRB7, TTC12, ARR3, RAB3C, RBPJ, LSR, SYTL4, CEP83, ZNF618, RNF149, CAPN10, ATP13A2, PHYKPL, CDK5RAP1, MED1, CCDC62, NECTIN4, SH3GL1,
SLC25A38, BCKDHB, SAT1, CCDC181, EZH1, TM9SF2, WIPI2, NFYC, CSNK1A1, GGA2, ATIC, KIAA1549, VPS13C, POLR2A, BRICD5, EIF4G2, BBS2, NEURL4, TIMM17A, IFI16, MAOA, KMT2D, PDE12, ATG3, GOLIM4,
ERC1, RRP8, ACTN4, CFB, NXF1, ARHGAP35, STK17B, SLC4A7, CHCHD2, ABR, BRF1, COQ6, MCOLN2, KIF15, MYH9, EIF3L, CASD1, CDS2, GPN1, RPRD1A, TMEM135, RAD54B, DGKZ, TBPL1, TSR1,
ARHGAP21, BAZ2A, EFNA1, RABGGTA, RELA, CCDC142, POLD1, ZDHHC12, BRSK1, TRERF1, HPS3, DNAAF9, COL5A1, LSG1, MSH3, LPP, RUBCN, FCGRT, WSB2, TMEM38A, ADGRD1, ODC1, TBC1D12, IFI44, DIAPH1,
KPNA3, BLTP1, HABP2, UBE2V2, UTS2B, DGKD, WFS1, NDUFB1, CREM, WWC1, SGCB, ADCY3, ETFA, NOC3L, TTLL5, SSBP4, NELL1, GALNT1, STAG1, GSTM4, ATP8B4, CLMN, TGFBRAP1, UFM1, ST13,
CD55, NMI, MED4, MIA2, CDYL, USP31, RAB31, ARPC3, PLXNB3, DNM2, CNKSR3, AP2A2, P3H3, ANKH, ATR, MAGT1, WDR31, PROSER1, SEMA4B, RAPGEF5, SLC35H1, PSMD2, WWP2, GPN2, LAMA2,
TFPT, MTCL2, ATP2B2, ITPRID2, STAT6, PRPF40A, RAB13, TNRC6C, VDAC1, TEP1, RWDD2B, PROM2, NOS1, ARFGAP2, RXYLT1, IREB2, UBR2, ZNF107, RAD9A, ACBD6, DNASE2, DNMT1, NECTIN1, CCDC28B, KNDC1,
ASB9, WDR91, NID2, SDHAF2, UQCRH, LEO1, DDX11, AOPEP, SMU1, ABCA12, CDC23, CCDC50, COL16A1, SPTBN2, EYA4, ABLIM1, RPN1, VPS50, RGS12, ARHGAP18, GRIK2, MXI1, RAP1GAP, PARP6, GBP1,
WAC, METTL25, AJUBA, IVNS1ABP, EPS8L2, ZNF667, CEP192, USP9X, KICS2, VGLL3, SCAP, NCBP1, ANKRD45, LAMA4, APH1A, TTC39C, MTHFD1, CEP135, POSTN, HDAC4, PDE6B, CNNM2, PIP4P1, PRMT3, GYS2,
KLHL6, SLC14A1, ZFAND2A, MICALL1, NRBP1, FBN3, ST3GAL3, HOMER1, CFAP36, ANAPC5, GHR, KRT80, FMR1NB, COL14A1, KLF8, MSR1, TPCN2, ARSK, DCLRE1A, YLPM1, NOP58, GALNT13, NR2C1, ELAPOR2, IPO9,
TMEM219, C3orf38, ZNF384, LONRF1, CSNK2A2, SPAG17, MYB, SETD6, CD38, MIB2, UFL1, CAMSAP2, TAP2, TMEM138, SRGAP1, NCAPH, PARP8, COQ9, MTF2, DSC2, SSBP2, PIGR, ZNF274, CPNE2, HLA-B,
QARS1, HNRNPM, MRPS18B, ICE1, ZNF208, CCDC32, USP7, ERAL1, IPO7, AP5Z1, NUP98, ADAMTS2, STAT2, DNM3, ITPR3, MAGEC1, NBPF3, ERGIC2, HLA-A, CR1, IKBKB, LTBP1, PXK, CASP3, CDC42,
ZNF564, PARD3B, ZNF415, FXYD5, ZNF100, RPS12, HERPUD1, GBP7, CCSER1, TRA2B, ZFYVE26, THG1L, HDAC9, KDM4B, NAA25, RRP9, PGLYRP1, TDG, GRAMD4, MFSD1, PRDM11, FANCL, ST6GAL1, NPAS2, COQ7,
MUC13, ANKMY1, ATP9B, ARHGEF17, RBM5, WDR24, PPRC1, EIF3E, CACNA2D1, ZNF608, CLCN5, ABLIM2, NUP88, EEA1, LSM4, SEC23A, GLOD4, ZC3H11D, MINK1, AMBRA1, IBTK, KANSL2, NPIPA5, MARK3, VWF,
RFT1, WHR1, DOCK9, ACP6, CRNN, KIF22, YIPF3, DIXDC1, TLN2, FNBP4, HEY2, ELMO1, LARP4B, ANO1, EHBP1L1, FLNA, UBE2M, NACA, SPTAN1, FUCA2, INTS7, SRRM4, ERP29, TNFSF18, NT5C3A,
ROS1, XRN1, STAM2, HMGCR, KRT37, LRR1, DBI, IL1B, IPPK, MDM2, RPA1, LRP1B, CUL9, EFCAB13, ICAM5, NIPBL, NCBP2, EEFSEC, ZNF236, CENPF, POLR2H, EFL1, HNRNPD, ZNF10, GNL3,
ADISSP, NRBP2, SEMA3A, SLC38A6, AGO1, TWNK, HECW2, HCFC1, SGO2, AKAP8, ZNF333, BBS1, TENT2, TMEM184C, COPB1, PPP1R10, CDH3, RAC1, PTPRJ, ANP32E, STAT1, ARFGEF1, NFKBID, CCSAP, EXOSC10,
NFKB2, HELQ, KPNA4, PTCD3, IQCH, LMO4, TTC14, SECISBP2, OTX1, PTCH1, REXO1, CASP6, MTR, CDON, PPP1R9B, UGP2, LRPPRC, AIM2, TMTC4, SEC23B, DELE1, NT5DC2, JUP, FAM227B, PTK2,
VPS35L, TMEM67, FAM193A, CUL7, KDM4A, MPHOSPH9, SNX25, NSUN5, TBC1D9B, EHF, PDE5A, CLSTN1, TNS4, ZFP30, SKIC8, BET1, SARS2, PKHD1L1, CDH11, PCGF1, MBD6, HIRIP3, UBA1, EVI5, UCK2,
RUSC1, AGGF1, YIF1B, TAF4, PPP1R18, NR1D2, RABEPK, TTL, MAP2K3, ZBTB47, KIFC1, MYO10, TFEB, SRCAP, SLC35D1, DERL1, UGGT1, SFSWAP, SLC6A14, GANC, SETDB1, RTN3, SLCO2A1, RESF1, PLEKHO1,
DNMBP, ATXN3, NELFB, GON4L, PI4KA, SCEL, SIPA1L1, ADGRE5, CDC42BPA, RUNX2, WDPCP, PRDX4, ZRANB3, NBR1, U2SURP, CST2, SCRIB, POLR1A, FAT2, SMG6, TRIM54, MBTPS1, RFC5, PSG6, COL6A6,
BIK, DARS1, VPS72, EXOSC1, ZNF544, NRDE2, CEP164, ABCD4, CA12, WASHC5, ALMS1, CDH12, SLC4A8, HDAC1, CUL3, HEATR1, DCAF15, IGSF3, PIK3IP1, CCDC18, CSMD1, MT1X, SMCHD1, NEDD4, LRRK1,
SLC35F4, MIS18A, RPS6KA1, ATP8B3, CLUH, TMEM154, KDM3A, CLCN2, POR, DPEP2, LINC02203, FBXW7, PFKL, LRRC32, SESN3, CAPZB, RAB8A, EIF4E2, CACNA1G, RBM6, VAV3, ENO2, BMP6, GSAP, ARHGEF28,
ACP1, RIF1, HMMR, IGFL2, FOXP1, CDK17, SMPD4, TARBP1, NPTXR, LIG1, THSD1, DCST2, SLX4IP, PSME4, DSE, SMARCD2, KCNQ3, CD46, PRKDC, ARMC5, SLC26A9, PTPN1, CLVS1, SNX13, ANKRD6,
CIMIP4, MRFAP1, MROH8, TGFB1, SCN8A, ATP8A2, DUOX2, CAPRIN2, ATXN2L, SLC7A10, PARP9, YME1L1, USP34, RBP7, CPEB1, SYT1, RIPOR1, CDK5RAP3, AGTPBP1, SF1, AGO3, SERINC2, CLSPN, ATP1B2, SOS2,
P3H2, USP9Y, RASGEF1A, ADGRG1, SHROOM2, TRIM55, IDS, ENPP3, NEK6, CEP128, CALR, OR11H2, RGS3, BCLAF1, HSD17B4, CENPI, FNDC3B, SSH3, ELMO3, TACC3, NOVA1, EIF4EBP1, WDR18, ZCRB1, MLLT6,
WBP4, CRYBG2, BRD8, IHO1, BRAP, PPFIBP2, KLK12, CCDC59, VSIG1, TACC2, NTSR1, UBR5, EPB41L4B, PWP2, CDADC1, ATE1, SLC36A4, RXRA, C1orf35, TTC13, SYT7, GTF2I, WDR44, COPS6, GLI2,
LDLR, NUBP2, NUMB, DZANK1, ADGRB2, ZFPL1, PI4K2B, MED13, GPR158, TBC1D15, TRIM24, PPP2R3B, CYP26A1, RNF144A, PRKCQ, DMAP1, TCF12, ZNF783, ELOVL5, MGAT4B, FMN1, CCNF, UNC13D, MANBA, LCLAT1,
SCYL2, PREX2, PIGK, CCDC6, MMP14, RO60, COBLL1, SETD5, CFH, NIBAN1, LYST, LARP1, TTLL12, JARID2, DOT1L, SNX9, LRRFIP2, RBM23, HIP1, SP3, NFKBIL1, ATXN2, MMP17, ASMTL, KDM1A,
CAP2, INTS8, AP3B1, ZNF233, KDM6A, GMPPB, PIP4K2A, TARDBP, SLC8A2, SYNE2, CDK18, ARAP1, ASCC3, ITGA2, GOLGA8A, MED29, CD36, NT5E, PAMR1, ZSCAN21, ABCG1, GNAI1, SFXN5, SEMA5A, GNB2,
GTF2A1, ICE2, FAM120AOS, UPRT, GOLM1, RERE, CCDC38, PRKG1, RBMS3, COL21A1, CHD6, KDM5C, NFATC2, HSP90B1, AUP1, FGFRL1, LANCL1, MAML1, ACAD10, DDHD2, PLA2G4F, OAS3, REEP6, CES1, APH1B,
POLK, KDR, SMG7, CBLB, NUP107, KCND1, RAPGEF1, EFTUD2, CRB2, ANO9, CATSPER2, E2F7, CAPZA1, ABL2, BCAS1, NKAIN3, EHMT1, IQCE, STK4, CENPO, CHCHD3, SLC12A8, ZNF335, ADCK1, ZNF76,
CDS1, ECT2, NDUFS4, PARP3, NACC1, CMTM8, DYRK4, SETD2, USP11, C2CD5, PLXNA1, EBF2, ATAD2B, TPO, CDC16, SLC33A2, RPTOR, PRPF18, UGT2B15, DEF6, FRY, ZNF7, PARD3, LILRA5, CD58,
POGLUT1, DNAAF11, TNS3, ZC3H13, AFF4, MELTF, DCAF4, HOXA13, MCM8, KLHL5, GGH, ACVRL1, MBD1, CDC42BPB, NFIX, MAPK8IP3, YPEL2, MLF2, TNNT2, CADPS, UTP6, KAT2A, MICAL1, EXOSC7, PIK3R6,
FLOT1, UPF2, TCAIM, NR2C2AP, GUCY2C, SLC29A1, P4HA2, COL7A1, VEZF1, SCFD2, PLEKHG7, HID1, TSGA10, BAZ2B, ADI1, DIDO1, MED10, ABHD2, TMEM31, KIAA1958, FAT4, PDE8A, AFF2, PLA2R1, STXBP4,
GLYCTK, WDR46, ERG28, HACE1, MAN2A1, TSN, TRAM1, TRIM26, MOV10, OSBPL1A, CCNL2, PDCD11, RSRC1, SLC3A2, PTPRF, MRPL39, DIP2C, DENND4A, FCHSD1, PHC3, KEAP1, COL6A2, CD163, PIK3C2A, EDC4,
TMED6, PLA2G4E, CSAD, NOTCH2, CSMD2, KCNK10, SLC16A7, MPZL2, NOL7, HELZ2, PCYOX1, MAGI1, ERCC3, TM9SF3, KRT14, RABGEF1, TAP1, KIDINS220, NEK8, HMG20B, CDH13, ALYREF, ENAH, CRELD2, RUBCNL,
REXO5, ITM2A, FBXW2, TMCO1, HNRNPL, ARFGEF2, LRP1, DENND6B, PDE1C, ULK1, BTBD9, DEPDC5, HCFC1R1, TAF3, CREBBP, PSPH, ANXA7, SERAC1, SUPT16H, RNF11, EIF4G3, UBXN7, PAK5, KANSL3, BPHL,
PLCXD1, ZNF622, NUP188, VWA5A, EXPH5, YIPF1, DOLPP1, SKA3, ATG7, GARRE1, SAAL1, NT5C2, NRF1, GPATCH8, PDLIM5, CEP89, NBPF1, SH3RF2, AASDH, STK40, TCTN1, ITGAL, USP25, APBA1, SHFL,
PPIL3, PGAP6, PAX1, ZBTB24, FTL, RASSF6, SVIL, CPSF6, VRK2, KRT12, MUC1, NCSTN, ARAF, ADAMTS12, WDR49, IFNLR1, SNX2, KCND2, CACNA1S, PDK1, PKHD1, GARNL3, COL27A1, COG4, ZBED8,
STIP1, RAF1, DNAH7, NPR3, RGL4, DNAH3, RB1CC1, RFC2, SLC2A1, CTNNBL1, FOXRED2, MAGI2, SYNE1, TRAPPC10, EIF1, A2ML1, PLEKHA4, DRICH1, MGRN1, NUCB1, QSER1, INPP5A, FBH1, YTHDC1, OBSCN,
TTC39A, TRPC4AP, GLB1L2, PLA2G6, COL22A1, BAZ1B, ANXA11, NCKAP1, DNAH11, QTRT1, CCDC167, SETBP1, PRR14L, ABCC5, MTDH, CRTAM, CELSR3, RGS20, MYOM3, STOX1, VILL, EMC9, CDC25B, RIOK3, POLB,
PIP5K1A, SAMTOR, TRIM41, ARHGEF39, ATP6V0A2, NFKBIZ, ARHGEF11, RABEP2, NSD1, PODXL2, DNAJC13, ACAP1, COPB2, TNPO3, DESI1, DLG1, MFN1, CDH2, ARMC8, PRRC2C, HSP90AA1, GPR107, TTBK2, CRIM1, CPS1,
EPHA2, AVL9, IPO8, FOXK1, PHACTR4, IARS1, TEAD4, HOOK2, C6orf62, CCN1, RPL39, PHKA2, TEX2, UBE2D2, FHOD3, PHF1, PLXNB1, ATP8A1, PLXDC2, PTPN4, OXR1, ULK4, CCL28, WDR38, NDNF,
COL17A1, TUBA1B, ERLIN2, ABL1, YBEY, EPC2, SLC22A15, PRMT1, S100A4, SLC25A12, GAK, PDCD4, CALCOCO1, CNOT12, ALDH1L1, CIITA, ABTB3, AFTPH, PXDC1, GUF1, TOP2A, TMEM54, PEX5, MED12, NAPRT,
PRR3, SUPT3H, MPC1, HERC3, SHLD1, CAPN1, SNX14, CLASRP, SMARCE1, VEGFC, HERC2, HMGN1, PLCB3, TAF10, SNRNP40, POLQ, NRG1, WDR70, EIF4B, HSPG2, SLIT3, CASP2, ARHGEF1, DOP1A, ATP6V0A4,
DDR1, ABCF3, PLIN2, DSN1, TBL1X, MS4A4A, TP53BP1, CRACDL, SREBF2, ADAM11, SYVN1, RER1, TRPM7, FARSB, IFNGR2, ATP6AP2, FRAS1, ANKFY1, CASZ1, TANC1, MUC4, YARS2, STK31, KLHDC4, SMPD3,
VPS13B, UNC13B, ZNF804A, USP24, CCDC78, TRIP11, RFC4, FKBP15, SMARCC1, KIF21A, KCTD3, SIK3, PDE10A, EHMT2, SULF2, COL18A1, HUWE1, MCF2L, MRPL37, PSIP1, XYLT1, TRIO, ADCY6, SNX27, CFL1,
XRRA1, ETNPPL, CDK5RAP2, DYNC1H1, TNFAIP3, CPSF7, ASAP2, RINT1, TBC1D17, ARHGAP12, REG1A, ARHGEF18, LARP1B, SLC75A1, PRTG, OCM, ALG12, GTF2A2, TRMT5, VPS13D, SPPL2A, PHF20L1, UBE2R2, YY1AP1, COPG2,
ITGB8, EAF1, WDHD1, ZNF283, DHX9, APEH, MIOS, ITSN2, NLGN1, CNOT2, ADGRF1, RIMS2, ANKMY2, PTGS1, NPLOC4, GANAB, PDCD2L, UBXN4, PPOX, GTPBP3, SPG11, PACS1, MPDU1, KCNQ2, REXO2,
PSMB6, ADGRL3, SLC25A39, RAB26, TBCK, PIP5K1C, RHOT2, ZNF510, THSD7A, WWOX, GGT7, MSS51, SERPINA3, CAMKK2, GOLGA3, UFC1, CBFA2T2, PIK3CG, ABRACL, TMEM273, ETAA1, TPD52L1, SEPTIN6, AK5, ASH1L,
MED17, KRT6A, KIF6, DZIP3, SEPTIN2, PLOD3, CNOT3, KLHL20, SLC11A2, TMEM40, ANK3, SHANK3, TRAIP, NCKAP5, TTN, WNK1, DNAH9, DUSP22, RAPGEF6, RIMBP2, TRRAP, EP400, ABCC3, PC, ZFR,
TYK2, RIN3, IDO1, WWTR1, SLC9A3, VIRMA, MACROD2, MYH13, PFAS, RCC2

Further genes annotated to more specific terms (34):
ADA, ADIPOQ, BCL2, BRINP3, CAV2, CDKN1A, CXCL8, ERBB3, FANCC, FANCF, FANCG, FANCI, FANCM, FOS, FOSB, FOSL1, FOSL2, FUBP1, GJA1, HGF, IFNG, IL10, IL33, IL33R, JAK3,
JUN, JUND, MAP2K4, MMP9, MTUS1, SLC1A5, SLC7A11, SLC7A5, SOX2

Identifier: DOID:5520
Synonyms: carcinoma of the head and neck; HNSCC; SQUAMOUS CELL CARCINOMA, HEAD AND NECK, SOMATIC; squamous cell carcinoma of the head and neck; squamous cell carcinomas of head and neck; TNFRSF10B-related condition
Parent terms: is a head and neck carcinoma; is a squamous cell carcinoma
Child terms with annotated genes: tongue squamous cell carcinoma (46)
